# Usher syndrome type 2A

Organism: Mus musculus
Source: Rat Genome Database disease ontology annotations
Evidence codes: IAGP association of genotype and phenotype; ISO sequence orthology

An Usher syndrome type 2 characterized by moderate to severe sensorineural hearing loss, mainly affecting perception of high frequency sounds and progressive retinitis pigmentosa that has material basis in homozygous or compound heterozygous mutation in the USH2A gene on chromosome 1q41.

Genes annotated directly (4):
- Ush2a (usherin): IAGP from MouseDO; ISO from OMIM; ISO from ClinVar PMID:10090909; 8 more | susceptibility, ISO PMID:10729113; ISO PMID:9624053
- Pdzd7 (PDZ domain containing 7): ISO from CTD; ISO from OMIM; ISO from ClinVar PMID:20440071
- Ryr1 (ryanodine receptor 1, skeletal muscle): ISO from ClinVar PMID:25741868
- Cdh23 (cadherin related 23 (otocadherin)): ISO from ClinVar PMID:12075507

Identifier: DOID:0110838
Synonyms: USH2A; Usher syndrome, type IIA
Parent terms: is a Usher syndrome type 2
